Lymphatic endothelial cell, Periodontium
Homo sapiens, CellMarker 2.0

Cell Ontology: CL:0002138
Papers: Single-cell RNA landscape of the osteoimmunology microenvironment in periodontitis. Theranostics 2022 (PMID 35154475)
Tissue: Periodontium
Condition: normal

Marker genes (1):
- PDPN (podoplanin): experiment (PMID 35154475)
